PSME1 (Homo sapiens): relations recorded in curated interaction databases

PSME1 interacts with AAR2 (BioGRID) [PMID 28515276]; AASDH (BioGRID) [PMID 33961781]; ACOT9 (BioGRID) [PMID 35831314]; ACTB (BioGRID) [PMID 35831314]; ADRM1 (BioGRID) [PMID 24429290, 27114451, 35831314]; AGR2 (BioGRID) [PMID 30575818]; AHCY (BioGRID) [PMID 35831314]; AIFM1 (BioGRID) [PMID 35831314]; AIMP2 (IntAct/BioGRID) [PMID 21900206]; AKIRIN2 (BioGRID) [PMID 34711951]; APEX1 (BioGRID) [PMID 28986522]; APP (BioGRID) [PMID 21832049]; ARHGAP1 (BioGRID) [PMID 35831314]; ATAD3A (BioGRID) [PMID 33961781]; ATP1B1 (IntAct/BioGRID) [PMID 21900206]; BAG3 (BioGRID) [PMID 23824909]; BAP1 (BioGRID) [PMID 35446349]; BBS1 (BioGRID) [PMID 33961781]; BICD2 (BioGRID) [PMID 28718761]; BRD4 (BioGRID) [PMID 32416067]; BRIP1 (BioGRID) [PMID 33961781]; CACYBP (BioGRID) [PMID 35831314]; CAPZA1 (BioGRID) [PMID 35831314]; CAPZB (BioGRID) [PMID 35831314]; CARM1 (BioGRID) [PMID 35831314].
PSME1 interacts with CBL (BioGRID) [PMID 36470425]; CCDC6 (BioGRID) [PMID 35831314]; CCT7 (BioGRID) [PMID 35831314]; CCT8 (BioGRID) [PMID 35831314]; CDC37 (IntAct/BioGRID) [PMID 21900206, 35831314]; CDK15 (IntAct/BioGRID) [PMID 28514442]; CFTR (IntAct) [PMID 26618866, 36012204]; CHD3 (IntAct/BioGRID/HPRD) [PMID 16169070]; CNBP (BioGRID) [PMID 35831314]; CSE1L (BioGRID) [PMID 22939629]; CSNK1E (BioGRID) [PMID 33961781]; CTRL (IntAct/BioGRID) [PMID 26186194, 28514442, 33961781]; CUL2 (BioGRID) [PMID 35831314]; CUL4A (BioGRID) [PMID 32235678]; CYP1A1 (IntAct/BioGRID) [PMID 26186194, 28514442]; DCTN5 (BioGRID) [PMID 35831314]; DDX19B (IntAct/BioGRID) [PMID 26186194, 28514442]; DDX28 (BioGRID) [PMID 33961781]; DDX5 (BioGRID) [PMID 35831314]; DENND6A (BioGRID) [PMID 33961781]; DEPTOR (BioGRID) [PMID 35216969]; DHX40 (BioGRID) [PMID 33961781]; DIP2A (BioGRID) [PMID 33961781]; DISC1 (IntAct) [PMID 31413325]; DNAJC7 (BioGRID) [PMID 35831314].
PSME1 interacts with DOCK7 (BioGRID) [PMID 33961781]; DUX4 (IntAct/BioGRID) [PMID 26816005]; EFTUD2 (BioGRID) [PMID 28515276]; EIF4B (BioGRID) [PMID 35831314]; EIF4G1 (BioGRID) [PMID 35831314]; EIF6 (BioGRID/HPRD) [PMID 16169070]; ELOB (BioGRID) [PMID 35831314]; ELP3 (BioGRID) [PMID 33961781]; EMC4 (BioGRID) [PMID 27342126]; EMD (BioGRID) [PMID 12755701]; EMG1 (IntAct/HPRD) [PMID 16169070]; ENDOG (BioGRID) [PMID 33961781]; FASN (BioGRID) [PMID 35831314]; FBXO10 (BioGRID) [PMID 33961781]; FBXO30 (BioGRID) [PMID 35271311]; FBXO7 (IntAct/BioGRID) [PMID 27497298, 28514442]; FDPS (BioGRID) [PMID 35831314]; FGFR3 (IntAct) [PMID 32814053]; FIG4 (BioGRID) [PMID 33961781]; FKBP5 (BioGRID) [PMID 35831314]; FLNC (BioGRID) [PMID 35831314]; FXR1 (IntAct/BioGRID) [PMID 21653829]; FXR2 (IntAct/BioGRID) [PMID 21653829]; GANAB (BioGRID) [PMID 35831314]; GARS1 (BioGRID) [PMID 26344197].
PSME1 interacts with GEMIN5 (BioGRID) [PMID 35831314]; GET4 (BioGRID) [PMID 35831314]; GFRA1 (BioGRID) [PMID 35831314]; GJA8 (BioGRID) [PMID 33961781]; GJB4 (IntAct/BioGRID) [PMID 28514442]; GLUL (BioGRID) [PMID 35831314]; GPX7 (IntAct/BioGRID) [PMID 28514442]; GRB2 (BioGRID) [PMID 19380743]; GRIN2C (IntAct) [PMID 32814053]; GSN (IntAct) [PMID 32814053]; GTF2I (BioGRID) [PMID 35831314]; GTPBP6 (BioGRID) [PMID 33961781]; HDGF (BioGRID) [PMID 35831314]; HNRNPK (BioGRID) [PMID 35831314]; HNRNPM (BioGRID) [PMID 35831314]; HNRNPU (BioGRID) [PMID 35831314]; HNRNPUL1 (BioGRID) [PMID 35831314]; HSPA1A (BioGRID) [PMID 32687490]; HSPA1B (BioGRID) [PMID 32687490]; HSPA5 (BioGRID) [PMID 35831314]; HSPA7 (BioGRID) [PMID 32687490]; HSPA8 (BioGRID) [PMID 35831314]; HUWE1 (BioGRID) [PMID 25147182]; IDE (BioGRID) [PMID 35831314]; IFITM1 (BioGRID) [PMID 33961781].
PSME1 interacts with ILF3 (BioGRID) [PMID 35831314]; INAVA (BioGRID) [PMID 33961781]; INPPL1 (BioGRID) [PMID 33961781]; IPO5 (BioGRID) [PMID 35831314]; ITGB3BP (IntAct) [PMID 16169070]; JPH3 (IntAct) [PMID 32814053]; KARS1 (BioGRID) [PMID 35831314]; KAT14 (BioGRID) [PMID 33961781]; KHDRBS1 (BioGRID) [PMID 35831314]; KIF5B (BioGRID) [PMID 22863883]; LARP1 (BioGRID) [PMID 35831314]; LMNA (BioGRID) [PMID 35831314]; LRCH1 (BioGRID) [PMID 33961781]; LRCH2 (BioGRID) [PMID 33961781]; MAP1LC3B (BioGRID) [PMID 33545068]; MAPK6 (BioGRID) [PMID 26972000]; MAPT (IntAct) [PMID 26269332, 35063084]; MBIP (BioGRID) [PMID 33961781]; MCM2 (BioGRID) [PMID 25963833]; MRFAP1L1 (BioGRID) [PMID 33961781]; MRPS6 (BioGRID) [PMID 33961781]; MYC (BioGRID) [PMID 35013218]; NAA10 (IntAct/BioGRID) [PMID 23624078]; NCBP3 (IntAct) [PMID 32960270]; NKX2-1 (BioGRID) [PMID 28192407].
PSME1 interacts with NSUN5 (BioGRID) [PMID 33961781]; NUBP2 (BioGRID) [PMID 22939629]; OTUB1 (BioGRID) [PMID 35831314]; OXCT1 (BioGRID) [PMID 22939629]; PABPC1 (BioGRID) [PMID 35831314]; PAK2 (BioGRID) [PMID 26344197]; PARVB (BioGRID) [PMID 22939629]; PAWR (BioGRID) [PMID 35831314]; PDIA3 (BioGRID) [PMID 35831314]; PDPK1 (BioGRID) [PMID 35831314]; PEX6 (BioGRID) [PMID 33961781]; PFDN1 (IntAct/BioGRID/HPRD) [PMID 16169070]; PFN2 (BioGRID) [PMID 35831314]; PHPT1 (BioGRID) [PMID 22939629]; PI4K2B (BioGRID) [PMID 33961781]; PIH1D1 (BioGRID) [PMID 28515276]; PIK3R3 (IntAct/BioGRID) [PMID 21900206]; PLEKHA4 (BioGRID) [PMID 31091453]; POLR2F (BioGRID) [PMID 33961781]; POLR3A (BioGRID) [PMID 33961781]; POLR3B (BioGRID) [PMID 33961781]; POLR3E (BioGRID) [PMID 33961781]; PPP1CB (BioGRID) [PMID 35831314]; PPP1CC (IntAct/BioGRID) [PMID 27880917]; PPP2CA (BioGRID) [PMID 35831314].
PSME1 interacts with PPP2R1A (BioGRID) [PMID 35831314]; PPP2R5D (BioGRID) [PMID 35831314]; PRDX3 (BioGRID) [PMID 22939629]; PREP (BioGRID) [PMID 35831314]; PRKAR1A (BioGRID) [PMID 35831314]; PRKN (BioGRID) [PMID 23503661]; PRMT3 (BioGRID) [PMID 35831314]; PSMA1 (IntAct/BioGRID) [PMID 10799514, 22939629, 24429290, 26186194, 28514442, 29568061 and 3 more]; PSMA2 (BioGRID) [PMID 19193609, 31114588, 33961781, 35271311, 35831314]; PSMA3 (BioGRID) [PMID 22939629, 30009671, 35831314]; PSMA4 (BioGRID) [PMID 11745344, 35271311, 35831314]; PSMA5 (BioGRID) [PMID 33961781, 35271311, 35831314]; PSMA6 (BioGRID) [PMID 12419264, 22939629, 35271311, 35831314]; PSMA7 (BioGRID) [PMID 22939629, 33961781, 35271311, 35831314]; PSMB1 (IntAct/BioGRID) [PMID 22939629, 28514442, 33961781, 35271311, 35831314]; PSMB10 (BioGRID) [PMID 11745344, 35271311]; PSMB2 (IntAct/BioGRID) [PMID 22939629, 28514442, 32723828, 33961781, 35271311]; PSMB3 (IntAct/BioGRID) [PMID 22939629, 28514442, 33961781, 35271311, 35831314]; PSMB4 (IntAct/BioGRID) [PMID 26186194, 28514442, 33961781, 35271311, 35831314]; PSMB5 (BioGRID) [PMID 35271311]; PSMB6 (BioGRID) [PMID 11745344, 35271311, 35831314]; PSMB7 (IntAct/BioGRID) [PMID 11745344, 26186194, 28514442, 33961781, 35271311, 35831314]; PSMB8 (BioGRID) [PMID 11745344]; PSMB9 (IntAct/BioGRID) [PMID 11745344, 26186194, 28514442, 30833792, 33961781]; PSMC1 (BioGRID) [PMID 12419264, 35831314].
PSME1 interacts with PSMC2 (BioGRID) [PMID 22939629, 35831314]; PSMC3 (BioGRID) [PMID 35271311, 35831314]; PSMC3IP (BioGRID) [PMID 35271311]; PSMC4 (BioGRID) [PMID 22939629, 35271311, 35831314]; PSMC5 (BioGRID) [PMID 9620878, 10799514, 35831314]; PSMC6 (IntAct/BioGRID) [PMID 23706739, 35831314]; PSMD1 (BioGRID) [PMID 22939629, 35271311, 35831314]; PSMD10 (BioGRID) [PMID 35831314]; PSMD11 (BioGRID) [PMID 35831314]; PSMD12 (BioGRID) [PMID 22939629, 35831314]; PSMD13 (BioGRID) [PMID 35271311, 35831314]; PSMD14 (BioGRID) [PMID 17323924, 24429290, 28821611, 35530310, 35831314]; PSMD2 (BioGRID) [PMID 35831314]; PSMD3 (BioGRID) [PMID 35271311, 35831314]; PSMD4 (BioGRID) [PMID 27114451, 35271311, 35831314]; PSMD5 (BioGRID) [PMID 35831314]; PSMD6 (BioGRID) [PMID 11745344, 35271311, 35831314]; PSMD7 (BioGRID) [PMID 35831314]; PSMD8 (BioGRID) [PMID 35831314]; PSMD9 (BioGRID) [PMID 35831314]; PSME2 (IntAct/BioGRID/HPRD) [PMID 8663520, 9325261, 9346951, 16189514, 19017543, 22863883 and 5 more]; PSME3 (BioGRID) [PMID 35831314]; PSME4 (BioGRID) [PMID 35271311]; PSMG2 (IntAct/BioGRID) [PMID 28514442, 33961781, 35271311]; PSMG3 (BioGRID) [PMID 35271311].
PSME1 interacts with PSRC1 (BioGRID) [PMID 22939629]; PTPN11 (BioGRID) [PMID 35831314]; PUSL1 (BioGRID) [PMID 33961781]; RAB1A (BioGRID) [PMID 35831314]; RBBP6 (BioGRID) [PMID 22939629]; RBMX (BioGRID) [PMID 35831314]; RCC2 (BioGRID) [PMID 35831314]; RECQL4 (BioGRID) [PMID 29229926]; REST (BioGRID) [PMID 27976729]; RMND5A (BioGRID) [PMID 29911972]; RNF26 (IntAct/BioGRID) [PMID 26186194, 28514442]; RPL23 (BioGRID) [PMID 33961781]; RPP14 (IntAct/BioGRID) [PMID 21900206]; RTEL1 (BioGRID) [PMID 33961781]; RUVBL1 (BioGRID) [PMID 35831314]; SAR1B (BioGRID) [PMID 35271311]; SBF1 (BioGRID) [PMID 33961781]; SCLT1 (IntAct/BioGRID) [PMID 26638075]; SEC13 (BioGRID) [PMID 35831314]; SEC31A (BioGRID) [PMID 35831314]; SEM1 (IntAct/BioGRID) [PMID 24811749, 35271311]; SENP5 (BioGRID) [PMID 33961781]; SETDB1 (IntAct/BioGRID) [PMID 21900206]; SHTN1 (BioGRID) [PMID 35831314]; SMN1 (IntAct/BioGRID) [PMID 21900206].
PSME1 interacts with SMN2 (IntAct/BioGRID) [PMID 21900206]; SNRPD2 (BioGRID) [PMID 35831314]; SWSAP1 (IntAct) [PMID 31665741]; TAGLN (IntAct) [PMID 32774160]; TASOR (BioGRID) [PMID 33961781]; TBCB (BioGRID) [PMID 35831314]; TCEAL4 (BioGRID) [PMID 35831314]; TCP1 (BioGRID) [PMID 35831314]; TENT5C (BioGRID) [PMID 32963011]; TEX101 (IntAct/BioGRID) [PMID 30097533]; TK1 (IntAct/BioGRID) [PMID 21900206]; TMEM258 (BioGRID) [PMID 33961781]; TOR1AIP1 (IntAct) [PMID 32814053]; TRIM26 (BioGRID) [PMID 33869196]; TRIM28 (BioGRID) [PMID 35831314]; TRIM67 (BioGRID) [PMID 36215168]; TSNAX (BioGRID) [PMID 35831314]; TTC3 (IntAct) [PMID 35914814]; TTLL5 (BioGRID) [PMID 33961781]; TUBB2A (IntAct) [PMID 16169070]; TUBB4B (BioGRID/HPRD) [PMID 16169070]; TUBG1 (BioGRID) [PMID 10225950]; U2AF2 (BioGRID) [PMID 26641092]; UBC (IntAct) [PMID 23706739]; UBL7 (BioGRID) [PMID 22939629].
PSME1 interacts with UBQLN1 (IntAct) [PMID 32814053]; UCHL5 (BioGRID) [PMID 34761751]; USP22 (IntAct/BioGRID) [PMID 16169070]; USP5 (BioGRID) [PMID 22939629]; VARS1 (BioGRID) [PMID 35831314]; VAT1 (BioGRID) [PMID 35831314]; VCL (IntAct/BioGRID/HPRD) [PMID 16169070]; VIM (IntAct/BioGRID/HPRD) [PMID 16169070]; VIRMA (BioGRID) [PMID 29507755]; VPS11 (BioGRID) [PMID 33961781]; WDR5 (BioGRID) [PMID 33022573, 35831314]; WDR76 (BioGRID) [PMID 33961781]; WWP2 (BioGRID) [PMID 31048545]; XPO1 (BioGRID) [PMID 35831314]; YEATS2 (BioGRID) [PMID 33961781]; ZDHHC5 (IntAct) [PMID 31402609]; ZRANB1 (BioGRID) [PMID 35944360].
PSME1 is in a complex with PSMA1 (CORUM) [PMID 11676531]; PSMA2 (CORUM) [PMID 11676531]; PSMA3 (CORUM) [PMID 11676531]; PSMA4 (CORUM) [PMID 11676531]; PSMA5 (CORUM) [PMID 11676531]; PSMA6 (CORUM) [PMID 11676531]; PSMA7 (CORUM) [PMID 11676531]; PSMB1 (CORUM) [PMID 11676531]; PSMB2 (CORUM) [PMID 11676531]; PSMB3 (CORUM) [PMID 11676531]; PSMB4 (CORUM) [PMID 11676531]; PSMB5 (CORUM) [PMID 11676531]; PSMB6 (CORUM) [PMID 11676531]; PSMB7 (CORUM) [PMID 11676531]; PSMC1 (CORUM) [PMID 11676531]; PSMC2 (CORUM) [PMID 11676531]; PSMC3 (CORUM) [PMID 11676531]; PSMC4 (CORUM) [PMID 11676531]; PSMC5 (CORUM) [PMID 11676531]; PSMC6 (CORUM) [PMID 11676531]; PSMD1 (CORUM) [PMID 11676531]; PSMD10 (CORUM) [PMID 11676531]; PSMD11 (CORUM) [PMID 11676531]; PSMD12 (CORUM) [PMID 11676531]; PSMD13 (CORUM) [PMID 11676531].
PSME1 is in a complex with PSMD14 (CORUM) [PMID 11676531]; PSMD2 (CORUM) [PMID 11676531]; PSMD3 (CORUM) [PMID 11676531]; PSMD4 (CORUM) [PMID 11676531]; PSMD5 (CORUM) [PMID 11676531]; PSMD6 (CORUM) [PMID 11676531]; PSMD7 (CORUM) [PMID 11676531]; PSMD8 (CORUM) [PMID 11676531]; PSMD9 (CORUM) [PMID 11676531]; PSME2 (CORUM) [PMID 9325261, 11676531].